# Emanuel syndrome

Organism: Homo sapiens
Source: Harmonizome dataset CTD Gene-Disease Associations
Set type: disease
Association: gene-disease associations by manual literature curation
Measurement: association by literature curation

Emanuel syndrome is a constitutional genomic disorder due to the presence of a supernumerary derivative 22 chromosome and characterized by severe intellectual disability, characteristic facial dysmorphism (micrognathia, hooded eyelids, upslanting parebral fissures, deep set eyes, low hanging columnessa and long philtrum), congenital heart defects and kidney abnormalities. (Orphanet Rare Disease Ontology, Orphanet_96170)

Genes (1):
DER22T11-22

Link: http://ctdbase.org/detail.go?type=disease&acc=MESH:C535733
